Organism: Canis lupus familiaris
Source: Gene Ontology annotations
Aspect: biological process
Further genes annotated only to more specific terms: 362
Evidence codes: IEA electronic annotation

Genes annotated directly: involved in, IEA (6):
GMPR, GMPR2, ACP3, NT5C1A, NT5C1B, NME6

GO term: nucleotide metabolic process
The chemical reactions and pathways involving a nucleotide, a nucleoside that is esterified with (ortho)phosphate or an oligophosphate at any hydroxyl group on the glycose moiety; may be mono-, di- or triphosphate; this definition includes cyclic nucleotides (nucleoside cyclic phosphates).
Identifier: GO:0009117
Synonyms: nucleotide metabolism
Parent terms: is a nucleoside phosphate metabolic process
Child terms with annotated genes: purine nucleotide metabolic process (330); pyrimidine nucleotide metabolic process (44); nucleotide biosynthetic process (191); nucleotide catabolic process (121); cyclic nucleotide metabolic process (36); ribonucleotide metabolic process (281); 2'-deoxyribonucleotide metabolic process (31); diadenosine polyphosphate metabolic process (6); nicotinamide nucleotide metabolic process (123); flavin adenine dinucleotide metabolic process (2)
